Organism: Homo sapiens
Source: DisGeNET, all sources
Class: Neoplastic Process

Score 0.3 or more (9):
CTNNB1, TP53, AXIN1, CASP8, EGF, PDGFRL, PIK3CA, TSC1, TSC2

Score below 0.1, mostly text-mined (141):
AFP, SLC5A5, MIR122, LDHA, TNF, ATM, GPC3, MMP9, SPP1, TERT, VEGFA, MEG3, MIR204, MIR33A, MIR503, ABO, ACAT1, ADH1C, ALB, ALDH1A1, APRT, AQP9, ATR, CCND1, BCL2,
BLVRA, BTG1, RUNX3, CD151, CCR7, CYP2B6, E2F1, EGFR, F2, FGFR4, MTOR, G6PD, GLI2, H2AZ1, HGF, HIF1A, HLA-A, HSPA5, IFI27, IL2, IL6, CD82, KDR, MAT1A, MCL1,
MFAP1, MT-CO2, MTHFR, OGG1, PBX3, PDGFRA, PDK4, ENPP2, PGF, ABCB1, SERPINA1, PSMD9, PTGS2, PYCR1, SERPINB3, SERPINB4, CCL2, ST6GAL1, SOX1, SOX2, STIM1, TAGLN, TGFB1, VCAM1, VHL,
XRCC1, DEK, TFPI2, ENC1, TNKS, EIF3I, PROM1, NHERF1, KIF20B, FGF19, YAP1, KAT5, ZNRD2, DCTN6, HPSE, OGFR, NUDT6, TPX2, TBC1D9, SULF1, BBC3, PCA3, TMED7, GOLM1, METTL13,
RTEL1, UGT1A7, UGT1A9, XAF1, ASAP3, URGCP, ALX4, GAS5, NCAPG, SUV39H2, TET1, PNPLA3, MTG1, CYTOR, TICAM2, MALAT1, MIRLET7B, MIR10B, MIR125A, MIR146A, MIR149, MIR183, MIR20A, MIR21, MIR23A,
MIR29A, MIR34A, MIR34B, MIR17HG, MIR346, MIR490, HULC, CCR2, MIR1247, MIR1307, TMED7-TICAM2, HOTTIP, LINC-ROR, PCBP2-OT1, MTCO2P12, H3P23

Disease: Adult Hepatocellular Carcinoma
UMLS: C0279607
